Organism: Mus musculus
Source: CellMarker 2.0
Tissue: Pancreas
Condition: normal

Marker genes (3):
- S100a9 (S100 calcium binding protein A9 (calgranulin B)): experiment (PMID 34973294)
- S100a8 (S100 calcium binding protein A8 (calgranulin A)): experiment (PMID 34973294)
- G0s2 (G0/G1 switch gene 2): experiment (PMID 34973294)

Cell type: Myeloid derived suppressor cell (MDSC), Pancreas
Cell Ontology: CL:0000889
Papers: Loss of Rnf43 Accelerates Kras-Mediated Neoplasia and Remodels the Tumor Immune Microenvironment in Pancreatic Adenocarcinoma. Gastroenterology 2022 (PMID 34973294)
